GO term: neutral sphingomyelin phosphodiesterase activity
Species: Rattus norvegicus
Database: Gene Ontology annotations
Description: Catalysis of the reaction: H2O + sphingomyelin = ceramide + choline phosphate + H+ in a neutral environment.
Identifier: GO:0061751
Synonyms: neutral SMase; neutral sphingomyelinase
Parent terms: is a sphingomyelin phosphodiesterase activity
Aspect: molecular function
Evidence codes: ISO sequence orthology

Genes annotated directly (1):
- Smpd3 (sphingomyelin phosphodiesterase 3): enables, ISO
